# regulation of protein localization to nucleus (GO:1900180)

Organism: Caenorhabditis elegans
Source: WormEnrichr library GO Biological Process AutoRIF
Set type: genes linked to the term through PubMed papers that mention both

Genes (145):
- air-2 (Aurora/IPL1-related protein kinase 2)
- akt-1 (Serine/threonine-protein kinase akt-1)
- anc-1 (Calponin-homology (CH) domain-containing protein;KASH domain-containing protein;Nuclear anchorage protein 1)
- atfs-1 (Stress activated transcription factor atfs-1)
- atn-1 (Alpha-actinin, sarcomeric)
- brc-1 (Breast cancer type 1 susceptibility protein homolog;RING-type E3 ubiquitin transferase BRCA1)
- C30H6.8 (protein-disulfide reductase)
- cah-1 (Alpha-carbonic anhydrase domain-containing protein;Putative carbonic anhydrase-like protein 1)
- cah-6 (Carbonic anhydrase)
- cam-1 (Tyrosine-protein kinase receptor cam-1)
- cdc-73 (Cell division cycle protein 73)
- cdk-1 (Cyclin-dependent kinase 1)
- cki-1 (Cyclin-dependent kinase inhibitor 1)
- ctr-9 (RNA polymerase-associated protein CTR9)
- daf-12 (Nuclear hormone receptor HR3;Nuclear hormone receptor family member daf-12)
- daf-16 (Forkhead box protein O)
- daf-2 (Insulin-like receptor subunit beta;Protein kinase domain-containing protein;receptor protein-tyrosine kinase)
- daf-3 (Smad protein daf-3)
- daf-4 (Cell surface receptor daf-4;Serine/threonine-protein kinase receptor;receptor protein serine/threonine kinase)
- daf-7 (Dauer larva development regulatory growth factor daf-7)
- dlc-1 (Dynein light chain 1, cytoplasmic)
- dpy-27 (Chromosome condensation protein dpy-27)
- dpy-30 (Dosage compensation protein dpy-30)
- drh-3 (Helicase ATP-binding domain-containing protein)
- dsb-1 (Double-Strand Break factor)
- dsb-2 (Double-Strand Break factor)
- eak-3 (Enhancer of AKt-1 null)
- eak-7 (MTOR-associated protein MEAK7)
- ego-1 (RNA-directed RNA polymerase)
- emr-1 (Emerin homolog 1)
- F15E6.3 (Glycine-rich cell wall structural protein)
- F46C5.9 (WD_REPEATS_REGION domain-containing protein)
- fbf-1 (Fem-3 mRNA-binding factor 1)
- fbf-2 (Fem-3 mRNA-binding factor 2)
- fem-1 (Sex-determining protein fem-1)
- figl-1 (AAA domain-containing protein;Fidgetin-like protein 1;Spastin/Vps4 C-terminal domain-containing protein)
- gcs-1 (Glutamate--cysteine ligase)
- gld-1 (Female germline-specific tumor suppressor gld-1)
- glp-1 (glp-1/Notch intracellular domain)
- gsp-1 (Serine/threonine-protein phosphatase PP1-alpha)
- gsp-2 (Serine/threonine-protein phosphatase PP1-beta)
- hal-3 (uncharacterized protein)
- hcf-1 (Host cell factor homolog hcf-1)
- hif-1 (Hypoxia-inducible factor 1;PAS domain-containing protein)
- him-14 (MutS protein homolog him-14)
- him-17 (High Incidence of Males (increased X chromosome loss))
- him-6 (RecQ-like DNA helicase blm-1)
- hlh-30 (Helix-loop-helix protein 30)
- hsd-1 (3beta-hydroxysteroid dehydrogenase/Delta(5)-Delta(4) isomerase 1)
- hsf-1 (Heat shock transcription factor hsf-1)
- hsp-16.2 (Heat shock protein hsp-16.2;SHSP domain-containing protein)
- htz-1 (Histone H2A.V)
- ina-1 (Integrin alpha ina-1)
- jmjd-2 (Lysine-specific demethylase 4)
- kin-19 (Casein kinase I isoform alpha)
- kri-1 (FERM domain-containing protein)
- lab-1 (Long arms of the bivalent protein 1)
- lars-1 (Leucine--tRNA ligase)
- lem-2 (LEM protein 2)
- lem-3 (Ankyrin repeat and LEM domain-containing protein 1 homolog)
- leo-1 (RNA polymerase-associated protein LEO1)
- let-99 (Protein let-99)
- lig-4 (DNA ligase IV)
- lin-14 (Protein lin-14)
- lin-15A (Protein lin-15A)
- lin-18 (Inactive tyrosine-protein kinase RYK)
- lin-23 (F-box domain-containing protein;F-box/WD repeat-containing protein lin-23)
- lin-35 (Retinoblastoma-like protein homolog lin-35)
- lin-56 (Protein lin-56)
- lin-8 (Protein lin-8)
- lit-1 (Serine/threonine kinase NLK)
- lmn-1 (Lamin-1)
- mdl-1 (Mad-like protein 1)
- mdt-28 (Coiled-coil domain-containing protein mdt-28)
- mes-1 (Protein mes-1)
- mes-2 (Histone-lysine N-methyltransferase mes-2)
- mes-3 (Polycomb protein mes-3)
- mes-6 (Polycomb protein mes-6)
- mett-10 (U6 small nuclear RNA (adenine-(43)-N(6))-methyltransferase)
- mix-1 (Mitotic chromosome and X-chromosome-associated protein mix-1)
- mml-1 (BHLH domain-containing protein;Protein WBSCR14 homolog)
- mom-4 (Mitogen-activated protein kinase kinase kinase mom-4)
- msh-5 (MutS protein homolog 5)
- mxl-2 (Max-like protein homolog 2)
- nhr-23 (Nuclear hormone receptor family member nhr-23)
- nhr-60 (Nuclear hormone receptor family member nhr-60)
- npp-1 (Nucleoporin Nup54 alpha-helical domain-containing protein)
- npp-11 (Nsp1_C domain-containing protein)
- npp-13 (Nuclear pore protein)
- npp-19 (Nucleoporin NUP35)
- npp-3 (Nuclear Pore complex Protein)
- npp-4 (Nucleoporin p58/p45)
- npp-8 (Nucleoporin Nup133/Nup155-like C-terminal domain-containing protein;Nucleoporin Nup133/Nup155-like N-terminal domain-containing protein;Nucleoporin_N domain-containing protein)
- nrde-3 (Nuclear RNAi defective-3 protein)
- ocr-2 (Ion transport domain-containing protein)
- pafo-1 (RNA polymerase II-associated factor 1 homolog)
- par-3 (PDZ domain-containing protein;Partitioning defective protein 3)
- par-5 (14-3-3 domain-containing protein;14-3-3-like protein 1)
- par-6 (Partitioning defective protein 6)
- pat-4 (Integrin-linked protein kinase homolog pat-4)
- pgl-1 (Guanyl-specific ribonuclease pgl-1)
- pmk-1 (Mitogen-activated protein kinase pmk-1)
- prk-2 (Serine/threonine-protein kinase prk-2)
- rad-51 (DNA repair protein RAD51 homolog)
- rcq-5 (ATP-dependent DNA helicase)
- rle-1 (Regulation of longevity by E3 ubiquitin-protein ligase)
- rtfo-1 (RNA polymerase-associated protein RTF1 homolog)
- sad-1 (Serine/threonine kinase SAD-1)
- sam-10 (Single-stranded DNA-binding protein homolog sam-10)
- sep-1 (Separin homolog sep-1)
- set-1 (Histone-lysine N-methyltransferase set-1;SET domain-containing protein)
- sgo-1 (Shugoshin)
- sir-2.1 (NAD-dependent protein deacetylase sir-2.1)
- skn-1 (BZIP domain-containing protein;Protein skinhead-1)
- skpt-1 (F-box domain-containing protein)
- smc-4 (Structural maintenance of chromosomes protein 4)
- smo-1 (Small ubiquitin-related modifier)
- sod-3 (Superoxide dismutase)
- sop-2 (Polycomb protein sop-2;SAM domain-containing protein)
- sor-1 (Sop-2-related protein 1)
- spe-44 (Transcription regulator spe-44)
- spo-11 (DNA topoisomerase (ATP-hydrolyzing);Meiotic recombination protein spo-11)
- stip-1 (Septin and tuftelin-interacting protein 1 homolog;Tuftelin interacting protein N-terminal domain-containing protein)
- sun-1 (Sun domain-containing protein 1)
- tank-1 (Poly)
- tax-6 (Serine/threonine-protein phosphatase 2B catalytic subunit)
- tra-3 (Calpain-5)
- trx-3 (protein-disulfide reductase)
- ubc-9 (SUMO-conjugating enzyme UBC9)
- unc-43 (Calcium/calmodulin-dependent protein kinase II association-domain domain-containing protein;Calcium/calmodulin-dependent protein kinase type II)
- unc-52 (Basement membrane proteoglycan;Basement membrane-specific heparan sulfate proteoglycan core protein;Ig-like domain-containing protein)
- unc-53 (Adapter protein unc-53;Calponin-homology (CH) domain-containing protein)
- unc-83 (KASH domain-containing protein;Nuclear migration protein unc-83)
- unc-84 (Nuclear migration and anchoring protein unc-84)
- unc-97 (LIM domain-containing protein unc-97)
- vab-3 (Paired box protein 6 homolog)
- vhl-1 (von Hippel-Lindau tumor suppressor homolog)
- wrm-1 (Armadillo repeat-containing protein wrm-1)
- xnd-1 (X chromosome NonDisjunction factor)
- xol-1 (XO lethal protein 1)
- xpf-1 (DNA repair endonuclease XPF)
- xpo-1 (Exportin-1 C-terminal domain-containing protein;Importin N-terminal domain-containing protein)
- zen-4 (Kinesin-like protein)
- ztf-8 (C2H2-type domain-containing protein)
- zyg-12 (Zygote defective protein 12)
